ATP13A5 (Homo sapiens): relations recorded in curated interaction databases

ATP13A5 interacts with NUP43 (BioGRID) [PMID 26912792].